Organism: Homo sapiens
Source: miEAA, miRTarBase mature

microRNAs (12):
hsa-miR-1252-3p hsa-miR-148b-3p hsa-miR-192-5p hsa-miR-19b-3p hsa-miR-218-2-3p hsa-miR-26a-5p hsa-miR-3646 hsa-miR-423-5p hsa-miR-584-5p hsa-miR-7-5p hsa-miR-758-5p hsa-miR-8485

microRNA set: TPGS2
